positive regulation of eukaryotic translation initiation factor 4F complex assembly
Macaca mulatta, Gene Ontology annotations

Any process that activates or increases the frequency, rate or extent of eukaryotic translation initiation factor 4F complex assembly.

Identifier: GO:1905537
Synonyms: positive regulation of eIF-4F assembly; positive regulation of eIF4F assembly; up regulation of eIF-4F assembly; up regulation of eIF4F assembly; up regulation of eukaryotic translation initiation factor 4F complex assembly; up-regulation of eIF-4F assembly
Parent terms: is a positive regulation of protein-containing complex assembly; is a regulation of eukaryotic translation initiation factor 4F complex assembly
Regulates: positively regulates eukaryotic translation initiation factor 4F complex assembly
Aspect: biological process
Evidence codes: IEA electronic annotation

Genes annotated directly (1):
- EIF4G1 (eukaryotic translation initiation factor 4 gamma 1): involved in, IEA
